# positive regulation of transcription elongation by RNA polymerase II

Organism: Mus musculus
Source: Gene Ontology annotations
Aspect: biological process
Evidence codes: IBA biological aspect of ancestor; IEA electronic annotation; IMP mutant phenotype; ISO sequence orthology; ISS sequence or structural similarity; NAS non-traceable author statement

Any process that activates or increases the frequency, rate or extent of transcription elongation, the extension of an RNA molecule after transcription initiation and promoter clearance by the addition of ribonucleotides, catalyzed by RNA polymerase II.

Genes annotated directly (48):
- Med16 (mediator complex subunit 16): involved in, NAS PMID:11559591
- Btbd18 (BTB domain containing 18): involved in, IEA
- Med27 (mediator complex subunit 27): involved in, NAS PMID:11559591
- Ell3 (elongation factor RNA polymerase II-like 3): involved in, IBA
- Med17 (mediator complex subunit 17): involved in, NAS PMID:11559591
- Med25 (mediator complex subunit 25): involved in, NAS PMID:11559591
- Ldb1 (LIM domain binding 1): involved in, IMP (part of primitive erythrocyte differentiation) PMID:20570862
- Med21 (mediator complex subunit 21): involved in, NAS PMID:11559591
- Eapp (E2F-associated phosphoprotein): acts upstream of or within, ISO PMID:15716352
- Pwwp2a (PWWP domain containing 2A): involved in, IMP PMID:30228260; IEA
- Med18 (mediator complex subunit 18): involved in, NAS PMID:11559591
- Cdk7 (cyclin dependent kinase 7): acts upstream of or within, ISO
- Med9 (mediator complex subunit 9): involved in, NAS PMID:11559591
- Ikzf1 (IKAROS family zinc finger 1): acts upstream of or within, IMP PMID:21245044
- Med20 (mediator complex subunit 20): involved in, NAS PMID:11559591
- Dab2 (disabled 2, mitogen-responsive phosphoprotein): involved in, IMP PMID:15894542
- Med15 (mediator complex subunit 15): involved in, NAS PMID:11559591
- Supt5 (suppressor of Ty 5, DSIF elongation factor subunit): involved in, IEA; ISO
- Med6 (mediator complex subunit 6): involved in, NAS PMID:11559591
- Pwwp2b (PWWP domain containing 2B): involved in, IMP PMID:30228260; IEA
- Med23 (mediator complex subunit 23): involved in, NAS PMID:11559591
- Cdk12 (cyclin dependent kinase 12): involved in, IBA; IEA; ISO
- Cdc73 (cell division cycle 73, Paf1/RNA polymerase II complex component): involved in, IBA
- Tox4 (TOX high mobility group box family member 4): involved in, ISS; ISO
- Med26 (mediator complex subunit 26): involved in, NAS PMID:11559591
- Med22 (mediator complex subunit 22): involved in, NAS PMID:11559591
- Med1 (mediator complex subunit 1): involved in, NAS PMID:11559591
- Ell (elongation factor RNA polymerase II): involved in, ISS; IBA; IEA; ISO
- Map2k1 (mitogen-activated protein kinase kinase 1): involved in, ISO; IEA
- Ncbp1 (nuclear cap binding protein subunit 1): involved in, NAS PMID:21536667
- Med24 (mediator complex subunit 24): involved in, NAS PMID:11559591
- Med31 (mediator complex subunit 31): involved in, NAS PMID:11559591
- Med30 (mediator complex subunit 30): involved in, NAS PMID:11559591
- Med29 (mediator complex subunit 29): involved in, NAS PMID:11559591
- Med14 (mediator complex subunit 14): involved in, NAS PMID:11559591
- Ell2 (elongation factor for RNA polymerase II 2): acts upstream of or within, ISO | involved in, IBA
- Med28 (mediator complex subunit 28): involved in, NAS PMID:11559591
- Med10 (mediator complex subunit 10): involved in, NAS PMID:11559591
- Med7 (mediator complex subunit 7): involved in, NAS PMID:11559591
- Brd4 (bromodomain containing 4): acts upstream of or within, ISO | involved in, ISS; ISO
- Gtf2f1 (general transcription factor IIF, polypeptide 1): involved in, IEA
- Cdk13 (cyclin dependent kinase 13): involved in, IBA; IEA; ISO
- Ncbp2 (nuclear cap binding protein subunit 2): involved in, NAS PMID:21536667
- Ctnnb1 (catenin beta 1): involved in, IMP (part of embryonic organ development; part of canonical Wnt signaling pathway; part of mesenchymal stem cell differentiation; occurs in ureteral mesenchyme; has input Tbx2) PMID:30478225
- Med11 (mediator complex subunit 11): involved in, NAS PMID:11559591
- Med19 (mediator complex subunit 19): involved in, NAS PMID:11559591
- Med8 (mediator complex subunit 8): involved in, NAS PMID:11559591
- Med4 (mediator complex subunit 4): involved in, NAS PMID:11559591

Genes annotated directly: involved in, ISS; IEA; ISO (5):
- Ppp1ca (protein phosphatase 1 catalytic subunit alpha)
- Ccnt1 (cyclin T1)
- Cdk9 (cyclin dependent kinase 9)
- Ppp1r10 (protein phosphatase 1, regulatory subunit 10)
- Wdr82 (WD repeat domain containing 82)

Genes annotated directly: involved in, ISO (5):
- Aff1 (AF4/FMR2 family, member 1)
- Cbx7 (chromobox 7)
- Ccnk (cyclin K)
- Ccnt2 (cyclin T2)
- Zmynd8 (zinc finger, MYND-type containing 8)

Complexes and other annotated entities (2):
- Core mediator complex: involved in, NAS PMID:11559591
- Nuclear cap-binding complex: involved in, NAS PMID:21536667

Identifier: GO:0032968
Synonyms: positive regulation of RNA elongation from RNA polymerase II promoter; positive regulation of transcription elongation from RNA polymerase II promoter
Parent terms: is a positive regulation of DNA-templated transcription, elongation; is a regulation of transcription elongation by RNA polymerase II; is a positive regulation of transcription by RNA polymerase II
Regulates: positively regulates transcription elongation by RNA polymerase II
